# inductive cell-cell signaling

Organism: Mus musculus
Source: Gene Ontology annotations
Aspect: biological process
Evidence codes: IMP mutant phenotype

Signaling at short range between cells of different ancestry and developmental potential that results in one cell or group of cells effecting a developmental change in the other. This is often done by secretion of proteins by one cell which affects the neighboring cells and causes them to adopt a certain fate.

Genes annotated directly (1):
- Sall1 (spalt like transcription factor 1): acts upstream of or within, IMP PMID:11688560

Identifier: GO:0031129
Synonyms: inductive cell-cell signalling
Parent terms: is a developmental induction
